# zeta DNA polymerase complex

Organism: Drosophila melanogaster
Source: Gene Ontology annotations
Aspect: cellular component
Evidence codes: IBA biological aspect of ancestor; IEA electronic annotation; IPI physical interaction; ISS sequence or structural similarity; NAS non-traceable author statement

A heterodimeric DNA polymerase complex that catalyzes error-prone DNA synthesis in contexts such as translesion synthesis and double-stranded break repair. First characterized in Saccharomyces, in which the subunits are Rev3p and Rev7p; a third protein, Rev1p, is often associated with the polymerase dimer.

Genes annotated directly (4):
- PolD2 (DNA polymerase delta subunit 2): part of, NAS PMID:31933406; ISS
- PolD3 (DNA polymerase delta subunit 3): part of, NAS PMID:31933406; ISS
- PolZ1 (DNA polymerase zeta subunit 1): part of, IPI with PolZ2 PMID:15175013; NAS PMID:31933406; IEA; IBA
- PolZ2 (DNA polymerase zeta subunit 2): part of, IPI with PolZ1 PMID:15175013; NAS PMID:31933406; IBA

Identifier: GO:0016035
Parent terms: is a DNA polymerase complex
